Cornelia de Lange syndrome 6
Homo sapiens, GenCC gene-disease validity submissions

Identifier: MONDO:0957921

Genes (1):
- BRD4 (bromodomain containing 4): strong (autosomal dominant, G2P) PMID:29379197 PMID:30302754; strong (autosomal dominant, PanelApp Australia) PMID:11997514 PMID:29379197
